AT1G74840 binding targets
Arabidopsis thaliana, Plant Cistrome DAP-seq (O'Malley et al. 2016)

Family: MYBrelated
Product: Homeodomain-like superfamily protein
GEO sample: GSM1925506
Assay: DAP-seq on native, methylated leaf genomic DNA
Peaks: 10169
Target rule: peak summit from 1,000 bp upstream to 200 bp downstream of the gene start

Genes with a peak near their start (2942):
AT1G78750, AT5G55565, AT5G24610, G6PD1, FBW2, AT1G20970, NF-YB3, SCO1, AT3G10350, AT2G03290, MIND, IQD28, GLR2.6, AT1G11700, GH9B17, AT3G17800, CYP89A3, TBL7, mtLPD1, PRPL35, MAPKKK16, AT1G30475, RHA2B, VIIIA, AT5G46871,
AT3G24130, ATPD, AT1G13010, AT4G19800, AT5G10060, AT3G05727, AT1G11920, AT4G13990, AT3G43850, REF4, AT1G80780, AT5G11710, AT5G41170, AT5G12950, AT1G57550, AT4G13600, PPCK1, AT2G34810, AT1G33780, YUC6, AT2G01310, AT5G58787, AT3G22150, AT2G30180, AT3G01326,
AT3G18170, AT2G37530, AT1G30925, LFY, AT2G03630, AT1G26800, AT5G65166, RALFL4, MSRB9, CYP702A1, AT2G32275, AT2G25780, AT2G31740, AT2G28220, AT4G02210, AT4G36230, AT2G41480, AT3G21950, AT4G00238, AT5G38590, AT4G27380, LON3, WRKY51, AT5G43066, AT3G16350,
AT4G05070, AT3G50674, AT2G16050, SCRL6, AT3G12040, HDG3, HINT3, RL2, PAP3, CBF2, AT3G55240, ABAP1, AT1G49260, CUC2, AT5G51180, AT1G32970, PRA1.G2, TET15, AT5G39110, RPS19, TPS9, SNG1, AT5G23405, AT1G67865, AT3G12460,
AT1G80440, AT3G50720, AT1G14930, AT1G09330, AT1G55650, AT5G18900, GATA5, EB1a, LINC1, DML1, AGL36, VFB3, ATCHR12, AT5G25754, AT2G40560, AT5G66370, AT1G05550, AT3G09490, AT2G19890, AT1G05310, HDG11, AT4G05060, LCR56, HPY2, ATS2,
AT3G09020, AT4G09649, ABIL1, AT3G11773, AT2G24240, AT4G36590, AT4G10160, AT4G25280, AT1G27660, AT5G24340, AT2G13547, SSR16, AT2G24670, AT4G13263, RID3, FRO6, AT3G31068, BCB, AT5G50060, AT3G09863, KING1, DGAT2, CRCK2, AT5G08220, BCE2,
AT1G52220, AT5G36930, AT3G01190, TPS2, CHX9, AT1G70860, AT2G20010, AT1G51480, AT1G01540, AT2G45020, AT5G37840, AT1G18720, AT5G62340, AT1G49460, AT5G06770, AT4G18500, AT4G39290, AT3G23950, AT5G59105, AT2G03460, AT1G32630, AT3G28870, PCR1, AT4G09040, AT5G56390,
ATHM3, AT1G54775, AT5G14110, AT3G48200, AT3G25790, SYN3, AT1G09750, ABCG8, AT3G27550, SOS4, AT1G45545, BGLU36, AT5G50460, AT5G42200, AT1G72060, DiT2.2, AT3G26920, PSRP2, AT1G50050, AT1G20680, AT5G43830, BIR1, AT4G21902, AT1G63860, emb1688,
AT1G68490, AT4G28430, AT1G76380, AT1G07310, AT3G17400, AT4G36268, MEE51, PIF4, AT1G73750, AT1G16080, CPN60A, AT4G15630, BGAL7, EMB2654, AT5G04680, AT5G52780, CRR7, AT1G22120, AT1G66810, WRKY22, AT5G35930, AT3G46270, ABP1, AT5G22820, AT2G11778,
AT3G59440, AT4G11810, AT1G67910, AT1G79060, AT4G14530, AT4G16770, AT3G56480, RSH2, STP2, AT2G01023, PMR6, AT2G04360, AT4G18490, AT1G16350, AT5G56100, AT3G43240, AT1G12451, AT4G38870, AT3G02490, AT2G42900, AT4G26550, AT1G69610, AT4G32342, LTP5, MIR391,
AT3G42565, AT4G16563, AT3G30845, AT3G42780, BRC1, AT4G32350, AT4G31620, IMPA-2, AT5G16890, AT4G23460, GPP1, AT2G48100, RPL4, HVA22J, AT5G15340, OHP2, AT5G64460, AT5G63520, AT2G31005, AT2G37900, CRY2, AT2G39520, AT3G47920, AT1G34315, ROP2,
PP2C74, MCM3, MAP70-5, AT2G43261, RVE1, AT3G28040, AT5G67610, AT5G56690, IBR3, AT1G52820, AT1G62320, MYB22, AT3G21390, AT3G57960, PSBO1, BAM1, AT2G35850, AAPT1, AT3G27470, AT4G10500, AT5G11880, AT5G57400, PTR5, AT2G28590, AT1G31380,
AT1G14270, LCR21, AT3G04721, HCS1, AT2G19350, PBB1, AT1G60070, AT5G03180, AT1G75650, AT4G35750, AT5G06700, emb2410, AT2G15360, CID3, AT4G14820, AT3G23850, PGL5, EMB1270, AT5G05190, AT3G61390, LHCA1, M10, AT4G27450, AT3G14430, AT5G22760,
AT3G04600, AT3G13350, LHCB4.1, AT5G61590, AT5G26320, MED19A, CHX6B, RABG3E, AT3G04525, AT1G56418, ACHT5, FBA6, AT2G14095, ELP2, SIGF, AT3G62550, AT3G51325, AT2G02490, COR47, CPK14, CBF1, RL5, AT3G45242, AT3G14910, AT1G24250,
AT4G00600, PUM23, AT4G29390, PPR2, AT2G13690, AT3G01316, KT1, AT2G23360, ABCG18, ATI2, AT3G09480, AT2G40008, IWS2, AT5G05200, AT3G07030, AT3G27870, FBS1, AT3G60520, CKL13, AT2G34840, AT3G58440, AT5G46680, AT3G47341, AT2G20670, AT2G36835,
LHCB4.3, EMB2761, AT4G01335, AT1G75140, AT1G65990, SEP2, scpl41, AT1G24220, AT3G13120, AT4G23860, AT1G23050, AT2G30700, CZF1, AT1G15002, AT3G46960, AT5G65120, PIP2B, SUVH2, AT2G42190, TCP8, AT3G26750, BGLU16, AT3G13800, MYB73, ABH1,
MPK17, ACAT2, PANK2, AT5G18360, AT1G13530, AT1G04700, CHL, HB31, UMAMIT19, ADT5, AT4G07390, AT4G01595, AT1G74490, AT2G34610, AT1G22680, AT3G23270, AT4G15430, emb2746, TCH4, AT2G41250, AT1G65200, AT3G59670, AAE1, AT3G05950, AT1G75590,
AT5G16920, AT4G16840, CP12-2, ECI1, AT4G22635, AT1G35430, AT5G53750, AT4G08410, PP2-A2, emb2394, AT2G29970, BBX29, AT1G78720, AT2G48090, AT5G62570, AT5G65880, PUX5, AT1G20490, XRN4, AT3G58030, AT3G44120, AT2G03430, AT1G49920, AT4G12840, AT1G71250,
AT3G12930, AT3G57970, AT1G02380, BBX32, AT5G50290, GSL1, BRX-LIKE3, AT3G21465, AT4G05250, AT3G06750, SNAP33, AT1G15610, EHD2, CAT2, AT1G20360, AT4G36860, CYP709B3, LCR73, AT3G22970, TDT, PRH75, CDA1, ACS6, AT4G36820, AT2G04440,
AT5G65250, AT5G27530, PAT2, CYP71, NUDT11, RALFL3, AT5G06490, AT1G20300, SNL3, ORP3C, XTH29, AK-LYS1, AT2G41790, AT2G36770, AT1G72430, AT2G37000, AT1G50890, AT5G51390, HPT1, AT3G52070, AT5G35560, AT4G02220, BRCC36A, AT5G02021, PDE135,
ORC3, AT1G21695, SECE1, WRKY30, AT3G26560, NAS3, CPR1, UBQ1, F2KP, ARR3, AT3G15570, DEK1, HBT, AT1G65342, GLR3.4, AT1G64490, PUM24, CRK2, AT2G25400, AT3G14240, HT1, EDS1, CYP71B12, PUM15, RALFL32,
AT4G07666, AT4G38370, AT2G10920, GLTP1, J11, ZFP1, AT1G48490, GRF2, AL4, TAFII15, AT1G29730, DHNAT1, AT5G41630, AT2G42955, AT4G23470, TET8, AT2G35070, GAPA, AT3G60972, MLS, PRP40B, scpl2, SCRL7, AT2G29065, AT4G31355,
AT3G16060, AT1G52342, HSPRO2, RR3, AT3G28880, ABCB2, AT2G14247, AT3G53190, AT3G62528, ARI16, AT3G53775, AT4G25940, NRT1.8, AT3G45490, AT3G51230, NdhL, AT1G28100, AT4G23610, AT1G49650, ULT1, AT4G01000, LQY1, AT1G07040, AT5G03310, AT4G22820,
CYCA3;1, DHDPS2, AT3G19900, AT4G04404, AT3G15358, CJD1, AT3G20530, AT5G53720, AT2G05645, MYB76, AT1G21722, PAH2, AT3G59730, GUS1, AT5G65305, PSBX, UTR1, AT1G55152, AT4G31060, AT3G07273, AT1G33010, LCR22, AT2G46375, XTH3, AT1G49930,
AT5G42470, RAB8, AT3G28956, AT4G12850, AT4G38932, AT4G15660, LHCB5, AT1G12310, RALFL9, AT4G36980, AAT1, AT3G19610, AT3G20395, PLMT, EMB3111, MPK20, AT3G59340, MRL7, GATA7, TRFL7, AT5G49120, GXM3, At1g78690p, AT4G22750, APG10,
ADNT1, AT5G24490, NAC006, MLP31, AT1G03710, AT1G29480, AT4G12100, AT2G15740, AT1G20132, FHY1, BPM6, NAC093, AT4G15020, PORA, AT5G27770, AT3G19515, AT1G21580, AT1G64100, AT5G61540, CUC1, AT3G52610, AT5G17570, RLP9, AT2G41840, AT2G34000,
AT3G55580, AT3G11870, PIL5, AT2G42170, AT1G72070, XID, AT3G30768, AT4G30010, ATL15, RRG, AT5G26300, AT1G60913, NTT, PGLCT, CYP90D1, WRKY70, AT5G51080, PSAD-1, AT5G66590, DRIP2, AT4G27610, BETA-TIP, AT5G50310, AT4G37250, GLB1,
ALY3, AT5G14510, AT5G43490, AT3G56580, AT1G35150, AT3G23970, OFP3, SCRM2, BGAL9, ATB' ALPHA, AT1G15890, AT4G21215, AT2G31141, AT4G00234, LDL2, AT4G21140, AT5G06865, ECIP1, SDG37, MEE66, AT2G16190, GPAT1, AT1G15640, AT4G30470, AT5G06370,
AT5G27950, AT1G66000, AT1G62410, AT5G14050, XTH31, AT4G38900, AT5G20810, RAD5, AT1G72820, ETR1, CEG, BAM6, CLPP3, AT3G10430, ATG18G, RHS8, AT2G31790, AT2G44820, RBCS2B, AT2G32150, PSRP5, AT4G30690, DGK7, BBX15, PUB22,
DML2, XTH2, AT5G37980, AT5G19190, APC11, AT4G13100, AT2G21180, AT4G05230, AT1G76600, AT4G30680, AT1G06148, AT5G63740, KUF1, EIF2, AT5G02460, AT4G36580, GPX1, FK, AT3G30390, MEI1, SPL14, ATG8E, AT4G26540, AT3G26747, AT1G80960,
AT1G30845, HMGB2, AT5G16960, AT1G15045, RPA2, AT5G51680, AT5G63490, AT1G33260, AT1G10770, AT3G28990, AT1G29160, AT3G10912, AT2G33160, AFB5, AT5G21222, AT3G60420, AT1G13460, PIRL5, LON2, ARFB1C, UMAMIT13, AT1G51040, NF-YC10, AT2G28600, RALFL15,
AT1G74929, AT1G78865, CRY1, GR-RBP2, AT1G32172, CLE11, MKK9, AT3G60370, LUP5, YSL5, AT2G18840, MIR869, AT3G59230, AT1G71970, LSM8, AT3G43120, AT4G27720, AT5G07850, AT4G05523, AT3G45110, GAT1_2.1, AUR2, AT1G53410, CYP72A8, AT1G03920,
AT3G49070, NFXL2, FPS1, CID9, AT2G19420, AGL19, MBR1, AT5G58784, AT2G41120, SFP2, AT5G63500, AKR2, AT2G26200, AT4G05350, AT1G35880, AT3G18320, SPX1, AT4G35670, ASP3, RIC3, AT5G40810, AT1G73710, CIPK13, G18E, bHLH38,
AT1G05770, AT4G28181, BETAG4, AT3G15440, AT5G56865, HB-2, AT3G46370, FBP, DFD, AT1G59880, AT3G28480, CAT5, AT5G65207, AT5G42320, AT1G50470, CPN60B, AT3G60910, CA1, AT4G08345, AT4G25690, AT5G63190, ROF1, AT3G26855, SPA2, AT1G77700,
AT3G19520, AT5G12900, AT2G04220, ACX2, PLPB, AT5G49870, AT3G45252, MIR156e, AT3G01313, ACX3, AT4G33940, AT2G25410, AT2G43850, HIPP21, PUB43, AT3G29270, SFR2, AT5G22280, LHCB2.2, AT2G32500, AT3G19360, AT1G13000, AT3G43170, AT2G38420, AT1G56050,
AT4G15830, AT3G14395, AT4G16410, AT1G68580, AT5G65360, STP4, AT5G27967, AT3G28600, ARGAH1, AT4G04985, AT5G19090, AT4G34910, AT3G44330, AT3G50300, AT5G16680, AT3G62080, AT1G22480, SDHAF2, AT3G48640, PMAT1, ckl4, MIR861, CLO4, AT1G18485, AT5G56850,
AT3G63210, AT4G15050, AT4G08160, AT3G05500, AT2G30620, EMB2775, AT2G37840, AT1G34220, RBL, AT3G20557, RDM4, AT1G68250, AT4G08151, AT1G58150, AT2G47120, AT5G30520, TTG1, AT4G15970, AT3G24542, AT5G41320, AT4G33280, AT3G24870, AAP8, AT4G32190, AT2G01580,
AT1G69890, GAUT9, AT5G14105, AT3G14670, AT5G40490, AT5G49600, MHX, ETFBETA, AT2G01250, AT5G41750, AT5G28491, RFI2, AT1G78450, YAB2, AT2G21690, AT4G12500, AT2G47540, AT1G02620, PSB27, AT1G32030, AT1G78882, AT4G33666, SESA5, AT3G01960, AT5G44005,
AT3G14981, AT3G22230, AT3G59580, AT5G14920, AT3G57360, AT2G21110, AT1G17850, ZW18, CAD9, AT1G33050, HAP6, RPL12-A, HA8, AT5G10560, AT4G11000, UBC35, GH9B15, APC6, AT5G38344, HSFA6B, AT2G34140, ML4, AT3G49330, AT3G23880, AT2G11200,
Fes1C, MIR169h, AT5G35170, AT3G06920, TRM82, SDC, ATG8F, AT1G62510, AT3G09035, AT1G44191, CRR3, AT1G09157, AT3G24250, AT5G19473, AT1G77040, AT5G25410, GH9B16, GSTF7, AT2G16380, AT4G23580, AT5G24890, LYM2, AT1G07220, AT4G14930, AT2G37470,
AT2G17630, AT1G51400, AT2G35410, 3BETAHSD/D2, AT3G55573, AT1G80870, AT3G52950, AT4G03038, AT1G69510, AT5G63040, AT1G74840, XK-2, RD21A, HSP17.6II, AT1G22700, ERD14, AT4G28703, AT2G26695, AT2G22420, CEN2, AT3G59070, PPCK2, MEE27, AT1G58170, SYP23,
AT3G21460, AT3G26760, AT4G18440, AT5G16500, MGT10, AT3G26720, AT2G02835, AT3G52941, AGL95, KNU, RBP45B, EBF2, AT4G30000, AT4G17740, AT2G29995, CWINV2, AT3G06868, AT-HSFA5, GOS11, AT3G11800, AT1G17620, AT1G49290, AT5G46010, MYB20, UNE1,
AT3G19910, AT2G04034, OXS3, AT2G06906, LEA, HAT2, MGL, FRO1, AT4G05136, MAP1D, MENG, AT5G57655, AT5G08520, AT1G77932, AT2G16019, ASE3, AT2G47440, PPa4, SBT1.3, UVR8, BGAL8, AT3G20555, AT2G32280, AIRP2, RMA3,
AT5G44830, VPS2.2, CLE2, PSAE-1, AT1G32375, LTO1, AT1G55475, AT1G10380, AT1G02575, AT1G22651, AT2G35080, AT1G66310, AT4G10596, AT1G22330, AT1G15650, AT5G65910, AT5G46170, AT2G12405, PP2-A12, TAF12, TRM8, AT3G62950, ZIP8, PLDALPHA1, AT1G10740,
HTA7, AT2G43320, AT3G59480, AT4G10300, AT1G78180, DEX1, AT1G14518, XRN3, AT2G27770, AT4G08691, LTP6, AT1G07119, SYP131, CYCP4;1, AT1G75550, ATM2, SOS5, AT1G26520, AT5G37473, ATG8B, AT1G56690, AT5G42760, PDE312, AT5G24480, AT1G12440,
AT3G09032, PRP40A, AT4G36790, AT5G44080, AT1G30720, AT4G38980, AT1G75260, AT5G44565, WRKY31, RABG3A, AT4G27700, AT5G60966, TPK4, PUT4, AT4G10950, ABCF1, AT3G53770, AT3G09850, ALPHA DOX2, TPR8, TOP1ALPHA, AT4G10470, AT3G03230, AT1G62290, MYB24,
AT2G24681, RAV2, EMB3114, FBA5, AT5G26146, AT5G55640, EMB2219, PDF1.4, BASS2, AT5G48340, AT5G42620, COPT3, AT2G38950, AT4G03580, HMT3, AT3G19920, AT1G21500, AT2G03933, IDD2, AT5G38212, WRKY42, EMB1865, SAB, BGAL10, AT5G06380,
AT5G35430, AT5G11480, AT3G11690, AT1G03220, DOF4.7, RLM1, BRG3, AT4G13575, AT4G23590, AT3G17570, AT3G62580, AT4G23360, FED A, AT5G58100, AT1G48170, AT5G45520, PTAC6, AT3G04184, AT1G34300, UGT85A1, AT2G22821, ADF2, HSFA6A, AT5G06560, AT4G23040,
NEK2, AT2G37370, KU70, CIP8, AT3G05975, AT4G25410, LCR37, AT1G14940, AT3G07070, AT3G26100, AT3G03776, LAP1, AT5G15280, AT2G31035, RABH1e, AT5G51105, ALN, MGT6, TGA9, PCME, RAB7A, COX6B, AT4G24600, EMB1030, PHT1;9,
AT1G23390, AT5G12110, AT5G61280, AT2G23970, REN1, AT4G11190, CHR11, AT1G72645, AT1G34070, ABCC1, ZFP10, AT4G03830, FUT11, AT5G02160, AT4G17470, FLA7, AT5G14580, LRS1, AT2G26030, BBX27, GDU5, CPK27, AT3G45570, AT1G09460, RTL1,
AT1G53163, SEX1, CYP81D11, AT3G09470, AT5G17500, CML42, AT1G01490, AFB2, ELF3, AT5G24940, P5CS1, SIS, AT3G45990, AT2G06095, HSFA2, ACHT4, AT3G30770, AT1G26558, AT3G55020, AT2G16020, AT4G09012, AT3G25640, AT2G16900, MIR404, HXK1,
AT5G59960, MT1B, RAB8C, SHM4, ABCI13, AT4G17850, AT4G10080, PYK10, GONST2, AT1G02540, EDA36, AT1G21610, ASG3, AT1G32610, AT3G49450, AT1G69485, KICP-02, AT3G15450, AT1G03320, AT5G64270, HTA13, AT1G67820, GALK, AT3G04560, APO1,
AT3G53370, MRU1, AT3G24610, AT1G24130, HSC70-1, AGL41, PHT4;1, AT1G42960, AT5G20030, AT2G30530, AT4G14270, AT3G56920, SULTR2;1, AT3G28850, AT1G64870, AT2G05510, RABC2A, MPK19, AT5G25320, KAT5, AT3G49650, AT2G24834, AT4G14260, AT5G40316, AT1G59920,
PKS2, AT3G56890, DCP1, ATKDSA2, HVA22C, AT4G05071, AT3G13662, MEF21, AT1G10150, AT5G19315, AT3G42570, AT1G26450, AT1G79120, AT5G60400, SAMTL, AT2G22650, AT3G52060, AT1G11090, AT4G28770, AT2G33255, HEXO3, AT5G38290, AT1G35180, AT1G75640, ZAT7,
AT4G35150, PMP22, PAP85, AT5G35405, AT4G38490, AT5G27440, AT2G14045, LOG7, AT3G28958, AT1G53360, DRP3B, AT4G33930, PnsB4, AT1G11572, AT3G49320, CHX17, AT1G36970, ABA1, AT1G22110, AT3G07340, MDO1, KCS5, AT5G15140, AT5G64400, FYPP1,
DEG10, AT5G60930, AT1G66460, AT4G05460, AT4G13220, AT5G41690, AT3G20380, AT3G24612, SPDS3, AT2G40500, HA4, AT5G62750, PXMT1, KCS9, AT4G26288, AT4G14500, AT1G60750, AT5G65370, AT4G19940, CXIP2, WIH2, AT3G57880, AT4G26920, KCO2, RBOHD,
AVP1, AT1G61460, AT5G02650, AT2G32360, AT3G47800, AT2G31820, ORP3B, RMA1, AT2G36970, LBD7, AT3G07260, AT1G09900, SIG2, AT5G04460, AT2G05330, PSAL, AT5G66053, AT5G42670, AT3G13433, BNQ3, RALFL12, MYBL2, AT1G22065, PFK6, AT1G31660,
AT3G59590, GLR2, AT4G29654, AT5G16650, J3, AT5G18630, AT5G55790, CYP724A1, AT5G66430, CRLK1, CUE1, AT2G04570, AT3G05860, AT5G42420, AT1G63530, WRKY75, CPSF100, AT2G32820, AT5G27850, AT4G16024, AT4G04340, AT5G05420, SEN1, AT1G10000, AT1G17820,
MIR447a, AT1G48090, GA20OX1, TRXF2, AT1G25230, RALF1, AT1G52155, AT1G66300, ARLA1C, AT1G12460, OASB, AT5G26800, AT2G15340, KELP, ACS4, AT5G50801, AT1G45163, AT1G21010, AT1G12960, FAD8, AT3G44580, IPP2, AT2G22482, UGT75B2, AT5G56040,
MRL7-L, AT5G52130, DIN11, ARI8, NOV, AT3G22430, AT1G59535, AT4G01935, AT3G14595, PSD2, APG7, AT1G33810, AT4G08270, FIP1, APO2, AT1G04555, ROXY2, AT1G52070, AT3G54510, AT1G61920, AT4G02733, AT4G13970, AT3G02760, MEE12, AT2G18940,
UGT73D1, AT1G49450, ARP9, LBD27, SOUL-1, AT5G07870, PRORP3, AT5G19700, AK-HSDH II, AT5G54569, AT5G46877, scpl30, GH9B13, PUB8, AT2G23149, AT5G10530, AT4G28397, AT1G51130, CTC1, AT5G10420, FBA7, BMY3, AT2G03280, AT5G15320, AT2G42835,
AT4G39675, EMB2024, AT1G79080, UGT78D2, AT4G02400, IQD27, MYB30, DET1, ENDO5, AT3G22570, AT3G13140, AT4G08640, AT4G01310, AT5G29560, GolS10, MIOX4, AT3G60710, TBP1, CRB, AT1G17147, MIR833a, GDPD3, AT5G62650, AT1G09400, AT1G53610,
AT2G12475, AGO10, AT1G26930, AT5G37960, E1 ALPHA, AFH14, AT5G46600, SARK, AT5G20950, KINESIN-12B, PIRL4, CRK34, GSL05, AT4G29420, PDF2.1, AT4G25170, SERAT2;1, AT4G33120, AT1G02420, SCRL5, PSBW, AT5G55600, AT5G62800, PSF1, AT5G59680,
AT2G45180, PD1, AT2G26360, AT4G18425, MIR156f, AT1G76530, AT5G12880, AT2G42720, AT1G26470, MIR161, TES, PERK10, AT5G65620, RRA3, AT1G72200, AT5G42460, AT3G05625, AT1G12190, EPS1, AT4G04190, AT1G13650, AT5G35480, AT5G58090, GSTF5, AT3G14410,
INV-E, AT2G04910, AT2G28030, AT3G19663, AT4G14490, AT1G05780, TPS10, AT5G16640, AT5G58390, PDK, AT2G02103, AT4G03590, AT1G13605, AGL34, AT2G45670, AT5G54067, AT5G53840, AT4G16630, AT2G13290, AT5G65480, AT3G50695, PGL1, AT3G05730, AT4G17350, GLL22,
AT5G53570, AT5G67170, AT2G16225, AT5G65205, AT1G78760, APT2, AT1G04684, ZF2, CYP707A2, AT3G29240, mtHsc70-1, AT5G46040, PSBQA, AT2G11851, AT1G70040, WRKY46, MIR418, CDS5, AT1G47830, AT4G28775, AT4G25210, ATL4H, AT3G56360, GHS1, Tic22-IV,
CCR4, F3H, AT3G13700, EM1, AT4G03370, AT3G15250, AT4G31875, AT2G40815, TI1, PIN6, AT1G67400, AT5G43520, AT3G22421, AT1G57710, NF-YC4, AT5G53710, ABCB13, AT-HSFB2B, ASN1, AT1G06050, AT4G32480, AT2G47670, NAI1, LCR44, AT5G16140,
AT5G41420, AT4G26370, AT4G19500, AT2G32470, CPK6, AT3G15115, bZIP, AT3G58950, FIB, AT5G19130, PIA1, AT1G07985, AT1G73480, AT1G03610, GalAK, MIR417, AT3G51250, RKD1, ZFN1, PUB49, AT3G62930, AT5G10540, AT3G50123, 3BETAHSD/D1, AT1G15015,
AT3G32410, PER4, LCR31, TPS12, AT3G11420, PTR2, AT3G10910, NUDT8, GSR2, AT1G49010, AT1G47280, AT2G30600, MYB87, AT1G34340, AT5G63480, CAT1, AT5G22040, AT4G37510, AT1G67590, AT1G33700, RTFL21, TET14, CYP38, BIP1, AT1G02890,
AT2G30740, AT3G59120, iqd2, AT2G13363, AT5G14940, AT3G43540, AT4G37180, AT4G07950, AGL85, AT4G03827, CCL, AT4G18950, MPK16, PCK2, NUDT21, ASD1, AT3G16990, LSU3, AT4G32378, MSL3, AT4G29100, AT3G15920, AT1G07750, AT1G66790, AT5G11020,
NAI2, ZIP12, XRN2, ZIF1, AT1G22510, BCA6, AT2G23093, DAG1, ALAAT2, AT2G09838, SAPX, RanBPM, ACT9, AT3G12830, MEE14, AT5G07842, AT1G01250, AT3G56570, SYP112, AT1G34380, BBX18, AT2G37520, AT4G16220, AT5G54150, DIS2,
TPS21, ALB3, OXP1, AT1G13609, AT5G60680, MLH1, AT3G27210, AT1G50659, AT3G59620, AT3G54680, AT5G39730, AT1G06240, AT4G01090, AT5G52980, AT1G65270, AT2G35090, YUC2, AT1G06630, AT3G43750, AT2G14880, AT2G24530, AT4G31510, AT1G28815, AT3G06690, AT1G26916,
CPK29, AT2G42470, FAD5, AT3G01750, AT1G05790, PNC2, ZW2, AT1G15800, AT3G59110, AT1G68845, AT2G39640, AT5G28150, ADG1, AT1G70770, PRA1.F4, AT4G38940, AT4G03120, PMT6, AT2G46550, HIR2, AT5G28052, STP14, AN, AT2G10975, RLK902,
AT2G27535, AT1G19373, AT5G57650, AT1G63295, GSTZ2, AT4G23720, ERF1-3, RSH3, AT1G78830, AT5G12960, AT1G55170, ANAC026, UPB1, STY1, UMAMIT6, GRIK1, AT1G43665, AT5G47900, AT2G34620, AT2G34315, LIN2, AT2G41390, AT5G22440, AT1G32280, AT5G28740,
AT5G55132, AT3G56330, AT2G12646, IMPA-8, SIG4, MAP65-1, AT1G36920, SQE6, SAMC2, RAP2.10, VRN2, AT2G07200, ADCL, SAR1, CYCB3;1, AT2G02840, AT1G05562, AT1G03103, AT4G20450, AT1G77530, CLC-A, WRKY61, AT3G29060, AT4G37432, OFP9,
AT4G11355, CGA1, AT4G13790, TPS13, AT5G22920, AT5G04250, AT5G02000, AT5G49525, FER, AT1G17030, AT3G13437, AT3G30820, AT5G57770, DIN2, AT2G05970, AT3G52565, SUE4, RTNLB3, AT5G26130, AT4G09560, AT3G06240, EXO70D2, GolS5, AT3G06390, AT5G14370,
AT3G61900, AT4G01960, BGLU6, ABCG9, AT3G59940, AT4G08406, LACS4, AT5G20860, MIR859, AT2G29310, AT3G24230, UBP1, AT3G44713, AT5G26620, DGR2, AT5G58375, AT3G59660, EXO70E1, SGF29a, AT4G35730, AT4G03950, AT3G06150, AT3G28260, AT4G17180, NAC046,
AT2G15560, ABCG32, SCPL13, AT2G04190, AT4G28180, AT4G02482, AT1G26940, AT3G04854, FLA10, AT3G07750, AT3G12290, RLP38, AT1G75360, AT4G19590, AT1G16260, RP1, ESL1, LHCB4.2, AT3G09990, AT5G04920, LEP, AT1G04830, AT3G58390, SWEET8, AT3G49640,
FRA3, NAC6, AT2G45840, AT1G30710, AT5G45630, ARFB1B, AT1G23149, AT2G22760, AT2G40240, CAB1, ATMDAR2, AT5G10950, AT5G58660, AT2G21530, AT2G43760, AT1G62210, AT5G06050, PSD, AT4G25433, AT3G10190, LAP5, AT3G41761, AT5G37380, AOC2, KCS16,
AT1G45234, AT1G63600, AT3G54210, AT5G50345, AT3G51057, AT3G52570, AT1G12320, AT3G44235, AT1G17410, AT3G10020, AT2G24550, AIG1, BBX14, AT1G02610, AT3G47910, AT5G38850, FUT10, ALDH6B2, AT4G02630, AT2G41610, AT1G73920, EMB1674, AT2G21187, AT3G55485, CPK31,
AT2G02960, AT5G58340, AT3G53550, RBK2, AT4G12530, AT3G51150, MRD1, AT3G14710, FBA4, IPP1, AT3G58260, GATL3, AT5G55970, AT5G49780, MYB110, LACS3, AT3G50337, AT4G36390, AT5G53230, APA1, AT4G02930, AT3G42970, AT2G25964, HVA22G, AT4G10030,
AT3G19660, AT4G14200, AT1G22690, AT2G45710, LCR20, AT1G78890, AT3G53365, AT1G32090, AT2G02520, FLS4, AT5G53905, AT3G06070, AT3G13435, AT3G62010, AT1G57600, AT5G45973, CYP71B20, AT4G37220, AT5G53830, AT3G62570, AT4G19580, AT1G61160, AT3G27410, AT3G08740, AT1G48990,
ABF2, CID6, ACX5, FTRA2, AT2G35140, AT5G24570, ZAR1, UK/UPRT1, STS, AT5G35120, AT5MAT, MIR167a, NAC052, AT3G11780, AT1G18780, AT3G05150, AT3G16120, GT13, ERD15, TAF11, AT4G05631, AT3G03000, AT1G77020, AT2G44430, GAPA-2,
AT2G24830, AT4G35725, AT5G44575, PI4K GAMMA 4, AT1G69090, BGLU40, AT5G63000, AT1G44180, PSBQ-2, UPS2, MEB1, AT5G64180, SNRK2.1, AT1G47730, RPL24, Hsp81.4, AT1G20740, AT5G56430, LCR30, NIP1;2, AT5G42490, AT3G02560, AT1G69000, AT3G06710, AT1G10980,
AT1G23160, NAC063, AT1G10657, AT1G68140, UBC8, QUA3, AT4G09070, AT5G60142, AT5G40000, GBF1, AT2G24513, STY2, AT5G43403, AT3G04270, AT1G29100, CSLB04, CRK, LNG2, AT2G35390, AT4G30800, SCRL20, AT5G53320, AT5G25290, BIA1, AT4G24974,
AT1G13720, TRB2, AT5G20225, AT1G68230, AT4G08790, AT1G62030, AT5G23480, AT5G10350, AT2G30050, AT2G32788, PTAC13, AGL20, TSD2, YUC5, SUS1, AT1G57775, AT5G08200, AT1G71980, AT5G28642, AT5G48590, ATGA2OX1, sks17, AT5G12060, AT1G78850, AT3G55550,
EXPA13, WOX8, NTL8, NAMT1, WPP3, HAM3, AT3G33530, AT3G15260, CPN20, TPS8, FAS2, AT5G54880, APE2, AT1G47740, AT3G61389, WRKY66, AT5G60760, AT4G28230, AT2G38410, PFA-DSP3, AT1G21780, CML30, AT5G44690, PSAD-2, AT4G08395,
AT5G18600, AT4G19460, AT2G41600, SDE5, AT5G53330, AT4G36245, AT4G28780, AT3G20655, AT3G23080, PSAH2, AT2G36500, AT3G59350, ATSAC1, AT4G11910, AT1G14210, AT4G29120, AT4G12810, AT1G22630, AT1G52190, KNAT1, RIE1, ERF73, AT2G10014, AT3G01202, AT3G54500,
AT3G12350, ULP1A, AT1G21830, BBX28, AT4G17486, AT2G37035, GT-1, AT5G23989, AT3G55430, LpxB, AT2G06002, AT3G62070, AT3G29633, ATA20, VEL1, AT3G25750, AT1G74830, AT1G48390, AT1G50410, AT1G77145, AT2G04500, AT2G33930, GATA14, SHH2, AT3G12345,
BT2, NHO1, AT3G58320, AT5G57815, BON1, ACX4, AT2G48020, AT3G02640, MPL1, AT1G61970, BT5, CBL9, AT2G33940, ABCG42, AT3G58920, SVR1, ML5, PBC1, AT3G28710, AT3G53560, AT2G07140, LBD41, MIR774a, AT3G20650, AT1G56040,
AT1G29965, LCR35, ABCG17, AT5G52890, AT3G14140, DET3, STIPL1, AT5G11700, PUP2, AT4G25692, AT5G56800, GA20OX4, LAC3, AT3G49307, RbcX1, AT5G53540, ALA1, MSRA5, AT1G23230, AT4G14990, AT5G54585, AT1G62301, PnsL1, AT4G12980, FTSH11,
AT1G47495, PYL7, AT4G07515, AT5G23130, AT1G19060, CSY2, AT5G37474, AT2G39410, AT3G30769, AT1G11915, AT4G14165, AT3G56410, AT1G17400, AT2G23020, NAS1, AT1G61930, AtPOT1a, AT3G10180, AT5G19950, AT1G06645, MYB27, AT3G16220, TLP1, AT3G24516, AT5G25310,
TIM9, AT2G18180, AT1G48325, AT1G75460, CHR17, HVA22E, AT2G47330, PYL10, DCP5-L, APS1, AT1G70190, AT4G01460, AT1G78060, AT3G07400, AT5G55800, AT4G11990, AT1G55260, AT1G18382, NFD2, AT1G52710, AT3G21650, FBH3, I-2, EMB2743, AT5G57970,
AT5G53650, FSD1, AT4G03113, AT1G66320, AT2G43880, PYRD, Tudor1, AT5G67488, AT1G63522, AT1G11925, AT1G77885, AT1G09500, AT5G50340, AT1G26815, AT3G22968, AT1G11660, AT2G07170, AT2G28720, AT1G02550, SUC1, AT5G04000, AMY3, CP5, AT1G35710, AT4G30400,
AT5G51970, SHA1, AT2G34185, AT5G02940, AT1G77220, AT3G57750, LACS6, SNRK2-8, AT5G64150, AT5G45510, MIR865, AKINBETA1, VIIIB, AT4G10603, AT3G56350, AT4G38825, p24beta2, AT2G33190, GLY2, AT3G25810, AT4G19760, AT5G49320, AT5G22520, AT5G52010, AT1G70030,
PEX13, AT5G45950, AT2G24696, AT1G80130, AT5G54540, AT5G27790, BT4, AT5G06610, DIP2, PLSP1, AT2G02590, AT2G19340, HDT4, AT3G05900, AT5G44660, sks8, AT1G35614, AT4G37860, ABS2, PBD1, AT5G26270, MIR852, AT1G56660, AT2G40435, AT3G62540,
CAO, HR4, emb1138, AT3G15630, AT1G33100, AT1G23150, AT1G16270, AT2G27430, bZIP1, AT1G08350, AT1G06210, AT1G24320, CYP89A6, AT3G45410, AT5G38940, AT5G09655, CYP96A8, AT2G37478, AT5G39240, AT3G22210, AT1G15290, AAE2, AT5G42610, AT4G31050, APS4,
AT5G51910, CBP20, AT1G16840, AT4G31330, AT3G42380, AT4G08530, AT1G19397, AT1G34200, HPR, AHL19, FOLK, AT1G23170, AT1G24300, AT4G05220, TCP17, SKIP1, AT1G49980, PSBTN, AT4G01330, AT4G04790, AT4G03728, BGAL4, ARF6, PAP11, AT2G23390,
AT3G26610, SMU2, AT3G49160, AT1G20967, AT3G18700, NAC088, AT2G17880, AT5G53592, ACDO1, AT2G41130, AT3G10860, CHLM, PORB, LOG1, ANNAT7, AT1G26620, AT2G42180, AT5G55530, AT3G18282, AT4G15390, AT1G14950, AT5G02280, AT5G55690, BSK3, AT5G10150,
AT5G23950, CSLB06, UBQ10, UGE3, AT5G17650, AT1G52720, DECOY, MAPKKK6, AT1G67900, AT5G10235, AT3G23245, PLDDELTA, AT1G15810, ATSTE24, AT2G22580, AT1G05540, AT5G54890, AT5G14540, Tic22-III, MGT5, AT1G60000, SULA, NAC089, AT4G01930, AT1G25300,
AT4G18920, AT1G24440, PDF1A, AT5G24370, MORF3, AT1G20730, KAPP, AT1G04480, AT3G47850, AT2G35680, AT5G53640, APX5, AT4G08360, AT4G20820, NF-YC1, DXR, MAP18, PHS1, AT5G56400, AT2G16015, AT4G25180, AT2G35170, AT4G14720, UGT80B1, AT5G49448,
AT4G02410, AT2G07290, AT4G33890, RALFL22, AT1G26410, AT1G07135, AT3G59180, NIC1, LACS1, AT3G22057, THFS, AT3G58150, AT1G63105, PPD6, AT1G70270, AT2G05160, SMP1, COR27, AT1G68400, PPT2, J8, AT4G14170, AT1G63560, AT1G63550, PIFI,
CP33, AT5G05510, AT5G37560, CYCA3;4, LHCB3, KRP2, AT1G13810, AT3G26890, AT3G56880, AT2G05320, AT3G57950, SPP1, AT5G04010, LpxC3, AT3G56320, AT2G04790, AT2G04280, AT3G27555, AT3G13760, PR4, BKI1, CYP79A2, AT3G43180, PTR6, SCPL27,
AT1G30670, AT2G36560, AT3G44230, THA2, AT1G27000, ESC, AT5G61290, AT2G28680, PRX52, AT1G28090, cwINV4, AT2G37960, AT4G08670, CSY1, CSLG3, AT2G29300, CML43, CPUORF47, AT4G19190, AT3G19200, AT4G35130, AT1G30070, AT3G27140, AT1G78010, PRK,
CSY5, FAB1B, AT1G65230, AT4G30490, AT1G03100, CLV3, AT2G25890, FTSH12, RCAR3, AT1G72570, AT3G46840, AT1G19070, INT4, UMAMIT10, AT1G50930, AT1G16450, SBP1, AT1G69790, CAMBP25, AT4G21445, AT3G51320, AT5G27800, AT3G04590, CSP3, AT1G80140,
AT5G59385, AT3G50120, AT4G10620, BGLU2, AT5G53635, AT3G10460, ATXRCC1, CCR1, NHL12, AT5G09445, AT3G57470, AT3G46260, OCT4, MTO3, AT3G44810, AT1G07700, AT4G08097, TLP8, AT5G46560, UGT84A1, AT2G33830, AT3G29720, LHCA4, PBP1, AT2G40110,
AT4G19095, AT5G44306, AT3G45673, GOX2, AT1G47380, AT2G23118, CYP707A1, NDL1, AT2G25730, AT5G08580, AT5G01610, AT4G31040, AT5G14470, AT1G17860, PnsB5, PAP1, MPK14, AT4G24050, AT2G10020, AT5G20160, AT1G80950, AT1G17450, AT5G59100, AT2G22955, AT1G47497,
AT4G10790, AT5G64395, HCF173, CYP706A5, AT1G67450, AT2G37480, AT5G35460, AT2G03040, AT2G16586, NF-YA8, CLS, AT5G26630, AT2G38510, AT1G16510, LCR75, PTAC3, AT4G21920, AT5G24210, AT3G05100, RUG3, DPE1, ECT4, AT3G18450, AT5G08400, RD19,
INT1, AT3G18770, IGPD, AT1G78820, AT4G14780, CRK42, AT2G27950, AT4G17940, ERDL6, AXR4, AT5G59410, AT1G04470, HSP1, AT5G34882, ATG2, AT2G42640, AT3G52960, AT4G26820, AT4G06583, MINE1, AT4G08310, AT2G31218, RCA, THY-1, AT5G19270,
AT3G43710, AT4G33660, AT5G39080, AT3G46240, AT4G12090, AT5G58720, LOS1, ACX1, AT4G27130, AT2G47340, LCR24, AT1G67750, AT5G18940, CSLB02, AT4G38670, AT4G30020, SQE2, AT1G09890, GPAT6, AT1G64610, AT1G77525, AT4G01516, HAC1, PP2-A13, AT4G38690,
GAUT10, AT5G42530, PYD1, AT1G48780, STI, AT1G56230, NAC1, AT2G46220, AT5G22990, AT3G62000, AT5G22730, AT1G26580, CYP79A4P, ARA1, ALB1, TTN7, PHF1, AT1G50040, AT1G27270, AT2G31940, AT2G40570, QSOX1, RALFL11, RABA4C, PP2-A11,
TRA2, CYP81F4, AT4G33840, AT1G07210, AT4G33110, AT5G41960, SNOR105, AT3G15300, WNK2, AT1G63210, AT3G59300, UCC1, AT2G10921, AT1G51560, PGIP2, BGLU8, HSP81-3, RTFL10, AT5G51030, AT4G01600, RD20, AT3G42850, XDH2, CHX15, AT2G24880,
SUVR5, AT2G28426, OZF2, TGG2, UGE1, GATA3, G1, AT5G04860, Mfl1, RBL1, LHCA2, AT1G06925, AT5G52160, AT4G18975, AT2G17033, PRSL1, AT3G60647, AT2G09388, AT3G28980, BRS1, AT1G77330, PUR ALPHA-1, GlcNAc1pUT1, JAL22, AT4G10150,
AT1G19660, AT1G29640, LOX3, AT1G04140, BUB3.1, AT3G46080, AT3G15585, TRM10, AT1G72640, CYP79F1, HMG1, AT5G05965, FKBP13, GDC1, AT2G31220, AT5G05435, AT1G27930, AT3G58450, TBL12, AT1G06930, CNX2, TAR1, AT2G33640, AT3G52742, AT3G23480,
AT4G26375, AT5G55520, CIPK17, AT4G08630, AT4G15545, AT2G43030, AT2G40004, AMI1, AT3G21960, AT5G44260, NCED2, AT5G61100, AT4G37700, PDE334, AT1G78880, AT5G25000, AT5G17960, AT3G26561, AT3G51930, AT1G15010, CLC-E, AT3G23650, AT4G24380, HEMA3, AT1G24256,
AT3G06640, VOZ2, AT5G46550, TTN5, AT1G06580, AT1G29070, AT5G47590, HB53, AT1G34047, AT5G55830, ATK1, TLP2, AT1G07760, RLP4, TLP9, DOT3, MIOX2, AT3G23700, LpxA, TBL36, AT1G02952, LETM1, AT2G14290, AT2G38690, HFR1,
CRK28, AT4G30640, BGLU45, AT5G16900, AT1G76140, AT5G13825, AT3G19615, AT4G09530, AT3G01660, AT2G01330, AT4G31115, emb1211, PAM68, ISA3, AT5G17850, AT1G74470, ATPMEPCRB, AT1G52810, AT1G51230, MLO14, BBC1, AT5G60800, GLB3, CHLI2, AT5G39630,
AT5G45990, AT2G06166, AT2G29290, GNL1, AT2G15325, AT4G18970, ACR9, AT3G28450, CYCT1;3, AT3G05620, ANK, CYP71B2, PIRL3, AT4G17453, AT3G33528, NTMC2T6.2, AT4G17250
